ONECUT1 (Homo sapiens): relations recorded in curated interaction databases

ONECUT1 interacts with A1BG (BIND) [PMID 14988562]; AASS (BIND) [PMID 14988562]; ABCA8 (BIND) [PMID 14988562]; ABCB11 (BIND) [PMID 14988562]; ABCB8 (BIND) [PMID 14988562]; ABCC2 (BIND) [PMID 14988562]; ABL2 (BIND) [PMID 14988562]; ACP3 (BIND) [PMID 14988562]; ACSS3 (BIND) [PMID 14988562]; ACVR1 (BIND) [PMID 14988562]; ADH1A (BIND) [PMID 14988562]; ADH1B (BIND) [PMID 14988562]; AGBL2 (BIND) [PMID 14988562]; AGT (BIND) [PMID 14988562]; AGTR1 (BIND) [PMID 14988562]; AKAP13 (BIND) [PMID 14988562]; AKIRIN2 (BIND) [PMID 14988562]; AKR1C4 (BIND) [PMID 14988562]; ALDH3A1 (BIND) [PMID 14988562]; ALDH5A1 (BIND) [PMID 14988562]; AMBP (BIND) [PMID 14988562]; AMT (BIND) [PMID 14988562]; ANKZF1 (BIND) [PMID 14988562]; APCS (BIND) [PMID 14988562]; APIP (BIND) [PMID 14988562].
ONECUT1 interacts with APOH (BIND) [PMID 14988562]; ARHGAP32 (BIND) [PMID 14988562]; ARL1 (BIND) [PMID 14988562]; ARMC6 (BIND) [PMID 14988562]; ARMT1 (BIND) [PMID 14988562]; ASPA (BIND) [PMID 14988562]; ATG101 (BIND) [PMID 14988562]; ATG9A (BIND) [PMID 14988562]; BCAR1 (BIND) [PMID 14988562]; BCKDHA (BIND) [PMID 14988562]; BNIP3L (BIND) [PMID 14988562]; BTN3A2 (BIND) [PMID 14988562]; BUD23 (BIND) [PMID 14988562]; C14orf119 (BIND) [PMID 14988562]; C1S (BIND) [PMID 14988562]; C2 (BIND) [PMID 14988562]; C8B (BIND) [PMID 14988562]; C8G (BIND) [PMID 14988562]; CACNA1D (BIND) [PMID 14988562]; CASP2 (BIND) [PMID 14988562]; CCDC198 (BIND) [PMID 14988562]; CCL28 (BIND) [PMID 14988562]; CCT8 (BIND) [PMID 14988562]; CDC25A (BIND) [PMID 14988562]; CDCA5 (BIND) [PMID 14988562].
ONECUT1 interacts with CDK13 (BIND) [PMID 14988562]; CDK2 (BIND) [PMID 14988562]; CDS1 (BioGRID) [PMID 33961781]; CDSN (BIND) [PMID 14988562]; CENPN (BIND) [PMID 14988562]; CFAP300 (BIND) [PMID 14988562]; CFAP68 (BIND) [PMID 14988562]; CFB (BIND) [PMID 14988562]; CFI (BIND) [PMID 14988562]; CFL1 (BIND) [PMID 14988562]; CH25H (BIND) [PMID 14988562]; CIR1 (BIND) [PMID 14988562]; CISD1 (BIND) [PMID 14988562]; CLCN3 (BIND) [PMID 14988562]; CLCN4 (BIND) [PMID 14988562]; CLDN2 (BIND) [PMID 14988562]; CLNS1A (BIND) [PMID 14988562]; COA4 (BIND) [PMID 14988562]; COL5A1 (BIND) [PMID 14988562]; COL5A3 (BIND) [PMID 14988562]; COPB2 (BIND) [PMID 14988562]; COPS7A (BIND) [PMID 14988562]; COX4I1 (BIND) [PMID 14988562]; COX7A2L (BIND) [PMID 14988562]; CRADD (BIND) [PMID 14988562].
ONECUT1 interacts with CREBBP (BioGRID/HPRD) [PMID 10811635, 12509444]; CRP (BIND) [PMID 14988562]; CSN2 (BIND) [PMID 14988562]; CXCL1 (BIND) [PMID 14988562]; CXCL13 (BIND) [PMID 14988562]; CXCL3 (BIND) [PMID 14988562]; CYGB (BIND) [PMID 14988562]; CYP3A43 (BIND) [PMID 14988562]; CYP51A1 (BIND) [PMID 14988562]; DDB2 (BIND) [PMID 14988562]; DHFR (BIND) [PMID 14988562]; DHRS4 (BIND) [PMID 14988562]; E2F1 (BIND) [PMID 14988562]; EED (BIND) [PMID 14988562]; EGR2 (BIND) [PMID 14988562]; EHF (BIND) [PMID 14988562]; EID1 (BIND) [PMID 14988562]; EIF4A1 (BIND) [PMID 14988562]; EIF4E (BIND) [PMID 14988562]; ELOA (BIND) [PMID 14988562]; ELOVL1 (BIND) [PMID 14988562]; EMG1 (BIND) [PMID 14988562]; EPHA1 (BIND) [PMID 14988562]; EXOC5 (BIND) [PMID 14988562]; EXOSC5 (BIND) [PMID 14988562].
ONECUT1 interacts with F11 (BIND) [PMID 14988562]; F2RL2 (BIND) [PMID 14988562]; F9 (BIND) [PMID 14988562]; FABP5 (BIND) [PMID 14988562]; FADS3 (BIND) [PMID 14988562]; FAM117A (BIND) [PMID 14988562]; FAS (BIND) [PMID 14988562]; FOXA1 (BioGRID) [PMID 12509444]; FOXA2 (BioGRID/HPRD) [PMID 12509444]; FXYD7 (BIND) [PMID 14988562]; G3BP2 (BIND) [PMID 14988562]; G6PC1 (BIND) [PMID 14988562]; GABARAPL1 (BIND) [PMID 14988562]; GABPA (BIND) [PMID 14988562]; GAL3ST3 (BIND) [PMID 14988562]; GBF1 (BIND) [PMID 14988562]; GJB1 (BIND) [PMID 14988562]; GLA (BIND) [PMID 14988562]; GRB2 (BIND) [PMID 14988562]; GSS (BIND) [PMID 14988562]; GSTA4 (BIND) [PMID 14988562]; GTF2E1 (BIND) [PMID 14988562]; GUF1 (BIND) [PMID 14988562]; HABP2 (BIND) [PMID 14988562]; HBP1 (BIND) [PMID 14988562].
ONECUT1 interacts with HESX1 (BIND) [PMID 14988562]; HIVEP3 (BIND) [PMID 14988562]; HLA-G (BIND) [PMID 14988562]; HMGB2 (BIND) [PMID 14988562]; HMGCR (BIND) [PMID 14988562]; HNMT (BIND) [PMID 14988562]; HNRNPA2B1 (BIND) [PMID 14988562]; HNRNPR (BIND) [PMID 14988562]; HSD17B4 (BIND) [PMID 14988562]; HSPA1A (BIND) [PMID 14988562]; HSPA1B (BIND) [PMID 14988562]; HSPH1 (BIND) [PMID 14988562]; HTR2B (BIND) [PMID 14988562]; IFT74 (BIND) [PMID 14988562]; IGSF3 (BIND) [PMID 14988562]; INO80B (BIND) [PMID 14988562]; INSM2 (BIND) [PMID 14988562]; IRF3 (BIND) [PMID 14988562]; IRF6 (BIND) [PMID 14988562]; ITGAV (BIND) [PMID 14988562]; ITIH1 (BIND) [PMID 14988562]; KAT2B (BioGRID/HPRD) [PMID 10811635]; KAT7 (BIND) [PMID 14988562]; KATNBL1 (BIND) [PMID 14988562]; KDM5D (BIND) [PMID 14988562].
ONECUT1 interacts with KDM8 (BIND) [PMID 14988562]; KLF3 (BIND) [PMID 14988562]; KNL1 (BIND) [PMID 14988562]; KRTAP1-1 (BIND) [PMID 14988562]; LAMC2 (BIND) [PMID 14988562]; LIMK1 (BIND) [PMID 14988562]; LINC03124 (BIND) [PMID 14988562]; LRIG2 (BIND) [PMID 14988562]; LRRC49 (BIND) [PMID 14988562]; LRRC59 (BIND) [PMID 14988562]; LSG1 (BIND) [PMID 14988562]; LUC7L3 (BIND) [PMID 14988562]; MAGED2 (BIND) [PMID 14988562]; MAP2K5 (BIND) [PMID 14988562]; MDH1 (BIND) [PMID 14988562]; MEIS1 (BIND) [PMID 14988562]; MFSD1 (BIND) [PMID 14988562]; MGST3 (BIND) [PMID 14988562]; MN1 (BIND) [PMID 14988562]; MON1B (BIND) [PMID 14988562]; MTERF1 (BIND) [PMID 14988562]; MYOF (BIND) [PMID 14988562]; NBR1 (BIND) [PMID 14988562]; NCAPG (BIND) [PMID 14988562]; NDC1 (BIND) [PMID 14988562].
ONECUT1 interacts with NDUFAF4 (BIND) [PMID 14988562]; NEK6 (BIND) [PMID 14988562]; NFKBIA (BIND) [PMID 14988562]; NIPAL2 (BIND) [PMID 14988562]; NOLC1 (BIND) [PMID 14988562]; NOVA1 (BIND) [PMID 14988562]; NR0B2 (BIND/BioGRID) [PMID 14988562, 18459945]; NR1I2 (BIND) [PMID 14988562]; NR3C1 (BioGRID/HPRD) [PMID 10430878]; NUAK2 (BIND) [PMID 14988562]; NUDT2 (BIND) [PMID 14988562]; NUTF2 (BIND) [PMID 14988562]; OAT (BIND) [PMID 14988562]; OAZ2 (BIND) [PMID 14988562]; OGFR (BIND) [PMID 14988562]; ORC1 (BIND) [PMID 14988562]; OTUD6B (BIND) [PMID 14988562]; PABPC1 (BIND) [PMID 14988562]; PACS1 (BIND) [PMID 14988562]; PCDHA12 (BIND) [PMID 14988562]; PCK1 (BIND) [PMID 14988562]; PEX6 (BIND) [PMID 14988562]; PHB2 (BIND) [PMID 14988562]; PHTF1 (BIND) [PMID 14988562]; PI4K2B (BIND) [PMID 14988562].
ONECUT1 interacts with PI4KB (BIND) [PMID 14988562]; PIH1D1 (BIND) [PMID 14988562]; PLGLB1 (BIND) [PMID 14988562]; PLGLB2 (BIND) [PMID 14988562]; PMAIP1 (BIND) [PMID 14988562]; PMEL (BIND) [PMID 14988562]; POLR2D (BIND) [PMID 14988562]; POLR3G (BIND) [PMID 14988562]; PON1 (BIND) [PMID 14988562]; PPFIA1 (BIND) [PMID 14988562]; PPFIBP1 (BIND) [PMID 14988562]; PPP1R3D (BIND) [PMID 14988562]; PPP2R5A (BIND) [PMID 14988562]; PRR11 (BIND) [PMID 14988562]; PSMA1 (BIND) [PMID 14988562]; PSMB1 (BIND) [PMID 14988562]; PTPRN2 (BIND) [PMID 14988562]; PTPRR (BIND) [PMID 14988562]; PUDP (BIND) [PMID 14988562]; QPCTL (BIND) [PMID 14988562]; RBM23 (BIND) [PMID 14988562]; RBM48 (BIND) [PMID 14988562]; RECK (BIND) [PMID 14988562]; RIGI (BIND) [PMID 14988562]; RING1 (BIND) [PMID 14988562].
ONECUT1 interacts with RMND1 (BIND) [PMID 14988562]; RNF20 (BIND) [PMID 14988562]; RNF4 (BioGRID) [PMID 29180619]; RPAIN (BIND) [PMID 14988562]; RPL35 (BIND) [PMID 14988562]; RPLP1 (BIND) [PMID 14988562]; RPS6KA5 (BIND) [PMID 14988562]; SAMHD1 (BIND) [PMID 14988562]; SART3 (BIND) [PMID 14988562]; SEC61A2 (BIND) [PMID 14988562]; SEMA6A (BIND) [PMID 14988562]; SERPINB13 (IntAct/BioGRID) [PMID 28514442, 33961781]; SERPINB8 (BIND) [PMID 14988562]; SERPING1 (BIND) [PMID 14988562]; SERPINI1 (BIND) [PMID 14988562]; SETDB2 (BIND) [PMID 14988562]; SGIP1 (BIND) [PMID 14988562]; SH3BGRL (BIND) [PMID 14988562]; SLC1A3 (BIND) [PMID 14988562]; SLC25A13 (BIND) [PMID 14988562]; SLC7A9 (BIND) [PMID 14988562]; SMARCC1 (BIND) [PMID 14988562]; SNRPD2 (BIND) [PMID 14988562]; SNW1 (BIND) [PMID 14988562]; SNX3 (BIND) [PMID 14988562].
ONECUT1 interacts with SPAST (BIND) [PMID 14988562]; SPINK1 (BIND) [PMID 14988562]; SPP2 (BIND) [PMID 14988562]; SRF (BIND) [PMID 14988562]; STMN2 (BIND) [PMID 14988562]; SUPT16H (BIND) [PMID 14988562]; SYNJ2BP (BIND) [PMID 14988562]; TAOK3 (BIND) [PMID 14988562]; TAT (BIND) [PMID 14988562]; TBCK (BIND) [PMID 14988562]; TBX2 (BIND) [PMID 14988562]; TCIM (BIND) [PMID 14988562]; TENT4A (BIND) [PMID 14988562]; THAP10 (BIND) [PMID 14988562]; TM2D1 (BIND) [PMID 14988562]; TM4SF4 (BIND) [PMID 14988562]; TMBIM6 (BIND) [PMID 14988562]; TMEM126B (BIND) [PMID 14988562]; TMEM161A (BIND) [PMID 14988562]; TMEM62 (BIND) [PMID 14988562]; TMF1 (BIND) [PMID 14988562]; TMOD2 (BIND) [PMID 14988562]; TMT1A (BIND) [PMID 14988562]; TNFSF10 (BIND) [PMID 14988562]; TOMM40L (BIND) [PMID 14988562].
ONECUT1 interacts with TOMM70 (BIND) [PMID 14988562]; TRMT12 (BIND) [PMID 14988562]; TRPC4AP (BIND) [PMID 14988562]; TRPM3 (BIND) [PMID 14988562]; TRUB2 (BIND) [PMID 14988562]; TSG101 (BIND) [PMID 14988562]; TSPAN13 (BIND) [PMID 14988562]; TTI2 (BIND) [PMID 14988562]; TUBGCP3 (BIND) [PMID 14988562]; TXNDC12 (BIND) [PMID 14988562]; UCKL1 (BIND) [PMID 14988562]; UGT1A1 (BIND) [PMID 14988562]; UGT2A3 (BIND) [PMID 14988562]; UGT2B11 (BIND) [PMID 14988562]; UGT2B15 (BIND) [PMID 14988562]; UGT2B17 (BIND) [PMID 14988562]; USP46 (BIND) [PMID 14988562]; USPL1 (BIND) [PMID 14988562]; UTP3 (BIND) [PMID 14988562]; VCP (BIND) [PMID 14988562]; VTN (BIND) [PMID 14988562]; VWA5A (BIND) [PMID 14988562]; WDR12 (BIND) [PMID 14988562]; WDR5B (BIND) [PMID 14988562]; YPEL3 (BIND) [PMID 14988562].
ONECUT1 interacts with YPEL5 (BIND) [PMID 14988562]; YWHAH-AS1 (BIND) [PMID 14988562]; ZBTB45 (BIND) [PMID 14988562]; ZCCHC9 (BIND) [PMID 14988562]; ZNF317 (BIND) [PMID 14988562].
ONECUT1 is in a complex with CEBPA (CORUM) [PMID 16440369].